Set: Metabolic Compound Salvage (GO:0043094)
Species: Homo sapiens
Database: Enrichr library GO Biological Process 2026
Set type: genes annotated to a Gene Ontology biological process
Resource: http://www.geneontology.org/

Genes (9):
- DNPH1 (2'-deoxynucleoside 5'-phosphate N-hydrolase 1)
- CDA (cytidine deaminase)
- FCSK (fucose kinase)
- PDXK (pyridoxal kinase)
- DCTD (dCMP deaminase)
- FPGT (fucose-1-phosphate guanylyltransferase)
- QNG1 (Q-nucleotide N-glycosylase 1)
- PNP (purine nucleoside phosphorylase)
- ADA (adenosine deaminase)
